Organism: Homo sapiens
Source: Harmonizome dataset NURSA Protein Complexes
Set type: protein complex
Association: protein-protein complex associations by identification of protein in complex recovered using IP-MS
Measurement: protein complex by immuno-precipitation followed by mass spectrometry

Genes (126):
ACTB, ACTL6A, AIMP2, ALYREF, ASAP2, BLOC1S4, C4A, CCAR2, CCT2, CCT3, CCT4, CCT8, CDC5L, DBT, DCD, DDX17, DDX21, DDX5, DLAT, DLD, DLST, DSG1, DSP, DYNC1H1, EEF1A1,
EEF1D, EFTUD2, ELP3, EXOSC10, EXOSC2, EXOSC9, EYA3, FASN, FLNA, FUBP1, GAR1, GATAD2B, GNL3, GRXCR2, GTF2I, GTF3C3, HCFC1, HDAC1, HNRNPC, HNRNPD, HNRNPH1, HNRNPK, HNRNPM, HNRNPR, HNRNPU,
HNRNPUL2, HSP90AB1, HSPA1A, HSPA1L, HSPA4, HSPA5, HSPA6, HSPA8, HSPB1, IARS1, KARS1, KDM1A, LARS1, LMNA, MAD1L1, MARS1, MDC1, MKI67, MTA2, MTREX, NAT10, NPM1, NUCLEOLIN, NUMA1, OGDH,
PARP1, PBRM1, PCBP1, PCBP2, PCMT1, PCMTD1, PDHX, PRDX6, PRKDC, PRPF19, RAB3GAP1, RAB5A, RAD50, RARS1, RBBP4, RFC2, RFC3, RFC4, RFC5, RPL13, RPL7, RPLP0, RPS3, RPS3A, RPS4X,
RUVBL1, RUVBL2, SF3A1, SF3B1, SF3B2, SF3B3, SFPQ, SIX4, SIX5, SMARCC1, SMARCE1, SNRPB, SNRPE, SPTAN1, SRP9, TARDBP, TCOF1, TOP2A, TOP2B, TPR, TRIM21, TUBA1C, TUBB, TUBB3, TUBB4B,
XRCC6

Set: BL9487 (EYA3)
